Set: insr
Organism: Homo sapiens
Source: Harmonizome dataset GeneRIF Biological Term Annotations
Set type: biological term
Association: gene-biological term associations from literature-supported statements describing functions of genes
Measurement: association by literature curation
insulin receptor. After removal of the precursor signal peptide, the insulin receptor precursor is post-translationally cleaved into two chains (alpha and beta) that are covalently linked. Binding of insulin to the insulin receptor (INSR) stimulates glucose uptake. Two transcript variants encoding different isoforms have been found for this gene. [provided by RefSeq, Jul 2008] (NCBI Entrez Gene Database, 3643)

Genes (19):
- CPT1A (carnitine palmitoyltransferase 1A)
- IGF1R (insulin like growth factor 1 receptor)
- GNB3 (G protein subunit beta 3)
- IRS1 (insulin receptor substrate 1)
- CUL7 (cullin 7)
- INS (insulin)
- INSR (insulin receptor)
- CHN2 (chimerin 2)
- CALR (calreticulin)
- FABP2 (fatty acid binding protein 2)
- PKD1 (polycystin 1, transient receptor potential channel interacting)
- LEPR (leptin receptor)
- ERN1 (endoplasmic reticulum to nucleus signaling 1)
- ACSL1 (acyl-CoA synthetase long chain family member 1)
- IGF2 (insulin like growth factor 2)
- CCDC8 (coiled-coil domain containing 8 subunit of 3M complex)
- OBSL1 (obscurin like cytoskeletal adaptor 1)
- IRS2 (insulin receptor substrate 2)
- NPC1 (NPC intracellular cholesterol transporter 1)
